Organism: Homo sapiens
Source: Enrichr library ARCHS4 TFs Coexp
Set type: genes whose expression correlates most with the named gene across public RNA-seq samples
Resource: http://amp.pharm.mssm.edu/archs4

Genes (299):
CENPM, RFC2, WDR46, H2AZ1, CENPN, AHSA1, PPM1G, BZW2, DHX9, TRIAP1, DHFR, SRSF2, LTV1, GRWD1, HSP90AB1, SSRP1, GCC2, DHFRP1, RBM3, CDCA4, RRS1, CSTF2, USP1, WDR5, CCT3,
MCM3, CNBP, HASPIN, SHCBP1, TCF19, SRM, PRAMEF6, ATAD3A, HMGN2, NME2, AHCY, CEP55, CCNE1, TPX2, KIF15, NUP188, SMC1A, MRPL3, DTYMK, WDR77, PSMB2, DCTPP1, SERBP1, ARMC6, RFWD3,
ANP32B, HNRNPAB, ILF2, SYNCRIP, EFTUD2, PRPF4, RAN, PSMB7, RNPS1, SPAG5, CBX3, ETF1, RAD51, NOLC1, TUBA1B, ADISSP, WDR3, TFDP1, CDCA5, ACTL6A, DCLRE1B, ATIC, MELK, MRPL12, PSMC3,
FARSA, ATP5F1B, PAICS, NOB1, PSMG1, MZT1, PRMT5, RAE1, AK2, GLO1, SLC25A5, C1QBP, EEF1G, CDCA8, TIMELESS, IPO4, DKC1, GTF3A, ENO1, MRPL37, SNRPA1, NAA50, KIF23, DNAJC9, HEATR1,
ZWINT, DPH2, TOMM22, EIF5A, XRCC6, ADRM1, CCT2, RFC3, CKS1B, SAE1, POLD2, TSN, CDCA7, MTHFD1, TK1, PLK4, CDC20, SRPK1, BTF3, DYNC2I2, NME1-NME2, NHP2, YRDC, ORC1, CCT4,
IFRD2, SRSF1, HJURP, CDC45, EXO1, PSME3, HSPA9, SKA3, RRM2, MCM6, FANCI, RPA1, CCNA2, CSE1L, NCAPG2, RFC5, RAD51AP1, SF3A3, TOMM40, DDIAS, PSMA1, PSMD12, UTP18, CCT6A, GINS2,
RPL8, TOPBP1, RRP7A, SNU13, AURKB, EIF3M, MRPS2, RRP1B, GMNN, CDCA7L, EIF3B, NCAPH, TIMCC, PTGES3, CKAP2L, CS, DSCC1, EIF4A3, PA2G4, NUDT5, NOP16, RUMY3, PKMYT1, EBNA1BP2, MAD2L1,
BIRC5, HAT1, NUDC, GTPBP4, NPM3, MCM5, HNRNPC, STOML2, HSPD1, RNASEH2A, RPLP0, CTPS1, MTHFD2, GINS1, NEMP1, DDX39A, KIF22, MCM7, PRAMEF15, SRSF7, SNRPB, CDK2, UBR7, TMPO, TCP1,
DDX56, FKBPL, SNRPD3, FOXM1, MYBL2, RPL29, POLA2, ARHGAP11A, KIF4A, RRM1, PSMD2, CHCHD2, LIG1, SUPT16H, RBBP8, IMPDH2, UTP4, EIF3J, DTL, LSM4, RCC1, SLBP, RRP9, CENPO, EIF2S1,
GPATCH4, ZNF394, URB2, CCNF, SF3B3, PPIA, KIF2C, TMEM106C, MCM2, PPIL1, ABCE1, CTNNAL1, APEX1, HPRT1, CCT7, COPS3, DSN1, MCM4, PHB1, CDC25A, MSH6, RSL1D1, SF3B4, BRIX1, MTCYBP16,
MRTO4, UNG, ABCF2, TEX30, NONO, NME1, SMC4, RAD54L, TUBG1, STIP1, RBBP7, CDT1, CCNB1, KANSL2, BANF1, HNRNPF, RANBP1, TUFM, CCT8, POC1A, TYMS, DAXX, CHAF1A, MRPL17, DDX21,
PLK1, NCAPG, PRC1, PARP1, PTDSS1, KIF11, SNRPA, TRIP13, RFC4, PCNA, BUB3, PSMA7, CDC6, UBE2T, CCT5, MCM10, FBXO5, RACGAP1, GART, EIF3I, CENPU, CCDC86, LDHB, TSR1

Gene set: POLE3 human tf ARCHS4 coexpression
